Organism: Homo sapiens
Source: Enrichr library DisGeNET
Set type: genes associated with a disease
Resource: https://www.disgenet.org

Genes (116):
- CD247 (CD247 molecule)
- HMGA2 (high mobility group AT-hook 2)
- CD34 (CD34 molecule)
- KRT10 (keratin 10)
- MMP7 (matrix metallopeptidase 7)
- CALM1 (calmodulin 1)
- PRSS21 (serine protease 21)
- MESD (mesoderm development LRP chaperone)
- UTF1 (undifferentiated embryonic cell transcription factor 1)
- BCL10 (BCL10 immune signaling adaptor)
- PIN1 (peptidylprolyl cis/trans isomerase, NIMA-interacting 1)
- FGFR3 (fibroblast growth factor receptor 3)
- DMRT1 (doublesex and mab-3 related transcription factor 1)
- CDKN2A (cyclin dependent kinase inhibitor 2A)
- GRN (granulin precursor)
- ATN1 (atrophin 1)
- CALM2 (calmodulin 2)
- FGFR1 (fibroblast growth factor receptor 1)
- SNAI1 (snail family transcriptional repressor 1)
- KLHL1 (kelch like family member 1)
- GATA6 (GATA binding protein 6)
- MCL1 (MCL1 apoptosis regulator, BCL2 family member)
- EGR1 (early growth response 1)
- PICALM (phosphatidylinositol binding clathrin assembly protein)
- SIRT1 (sirtuin 1)
- CSF2RA (colony stimulating factor 2 receptor subunit alpha)
- SRY (sex determining region Y)
- PGM1 (phosphoglucomutase 1)
- ESRP1 (epithelial splicing regulatory protein 1)
- NCAM1 (neural cell adhesion molecule 1)
- POU5F1 (POU class 5 homeobox 1)
- HDAC1 (histone deacetylase 1)
- KITLG (KIT ligand)
- KIT (KIT proto-oncogene, receptor tyrosine kinase)
- MSC (musculin)
- HSP90B1 (heat shock protein 90 beta family member 1)
- CBX3 (chromobox 3)
- PROM1 (prominin 1)
- HIF1A (hypoxia inducible factor 1 subunit alpha)
- ELF4 (E74 like ETS transcription factor 4)
- DDX4 (DEAD-box helicase 4)
- AFP (alpha fetoprotein)
- LSM2 (LSM2 homolog, U6 small nuclear RNA and mRNA degradation associated)
- IL3 (interleukin 3)
- ELP1 (elongator acetyltransferase complex subunit 1)
- PPP1R2C (PPP1R2 family member C)
- SLC5A5 (solute carrier family 5 member 5)
- SLC22A3 (solute carrier family 22 member 3)
- NANOG (Nanog homeobox)
- AAVS1 (adeno-associated virus integration site 1)
- PCNA (proliferating cell nuclear antigen)
- ABCC2 (ATP binding cassette subfamily C member 2)
- BSCL2 (BSCL2 lipid droplet biogenesis associated, seipin)
- QPCT (glutaminyl-peptide cyclotransferase)
- COL7A1 (collagen type VII alpha 1 chain)
- EZH2 (enhancer of zeste 2 polycomb repressive complex 2 subunit)
- AR (androgen receptor)
- BRCA1 (BRCA1 DNA repair associated)
- FBXW7 (F-box and WD repeat domain containing 7)
- ACAT1 (acetyl-CoA acetyltransferase 1)
- PRMT5 (protein arginine methyltransferase 5)
- GADD45G (growth arrest and DNA damage inducible gamma)
- EGLN3 (egl-9 family hypoxia inducible factor 3)
- LIN28A (lin-28 RNA binding posttranscriptional regulator A)
- MEFV (MEFV innate immunity regulator, pyrin)
- MAT1A (methionine adenosyltransferase 1A)
- CRIPTOP6 (CRIPTO pseudogene 6)
- GFRA1 (GDNF family receptor alpha 1)
- BIRC5 (baculoviral IAP repeat containing 5)
- LAMC2 (laminin subunit gamma 2)
- GSTP1 (glutathione S-transferase pi 1)
- NOTCH1 (notch receptor 1)
- IGHV1-12 (immunoglobulin heavy variable 1-12 (pseudogene))
- AKT1 (AKT serine/threonine kinase 1)
- ITGB1 (integrin subunit beta 1)
- KLF4 (KLF transcription factor 4)
- TRRAP (transformation/transcription domain associated protein)
- DPPA4 (developmental pluripotency associated 4)
- MNX1 (motor neuron and pancreas homeobox 1)
- KRT18 (keratin 18)
- NANOS3 (nanos C2HC-type zinc finger 3)
- HMGA1 (high mobility group AT-hook 1)
- CDK1 (cyclin dependent kinase 1)
- IRX1 (iroquois homeobox 1)
- JAG2 (jagged canonical Notch ligand 2)
- BAX (BCL2 associated X, apoptosis regulator)
- IMP3 (IMP U3 small nucleolar ribonucleoprotein 3)
- ERCC1 (ERCC excision repair 1, endonuclease non-catalytic subunit)
- FGF2 (fibroblast growth factor 2)
- SNAP91 (synaptosome associated protein 91)
- KLF2 (KLF transcription factor 2)
- FHIT (fragile histidine triad diadenosine triphosphatase)
- TERT (telomerase reverse transcriptase)
- STK11 (serine/threonine kinase 11)
- CD1A (CD1a molecule)
- SNRPN (small nuclear ribonucleoprotein polypeptide N)
- PLSCR4 (phospholipid scramblase 4)
- EPCAM (epithelial cell adhesion molecule)
- GPC4 (glypican 4)
- DHCR24 (24-dehydrocholesterol reductase)
- MGCT
- ATOH8 (atonal bHLH transcription factor 8)
- PTPN13 (protein tyrosine phosphatase non-receptor type 13)
- GDNF (glial cell derived neurotrophic factor)
- ESR1 (estrogen receptor 1)
- SENP1 (SUMO specific peptidase 1)
- SYCE1L (synaptonemal complex central element protein 1 like)
- CALM3 (calmodulin 3)
- TP53 (tumor protein p53)
- SLC3A2 (solute carrier family 3 member 2)
- MYC (MYC proto-oncogene, bHLH transcription factor)
- SOX2 (SRY-box transcription factor 2)
- PTEN (phosphatase and tensin homolog)
- LHX2 (LIM homeobox 2)
- CBX5 (chromobox 5)
- CSF2 (colony stimulating factor 2)

Gene set: Teratoma
